Ciona intestinalis: curated Gene Ontology annotations
Source: UniProt-GOA
Evidence codes: IDA direct assay; IMP mutant phenotype; IPI physical interaction; ISS sequence or structural similarity

DNA 5'-adenosine monophosphate hydrolase activity (molecular function, GO:0033699)
- APTX (Aprataxin): enables, ISS

DNA-3'-diphospho-5'-guanosine diphosphatase activity (molecular function, GO:0120108)
- APTX: enables, ISS

beta-tubulin binding (molecular function, GO:0048487)
- CALX (EF-hand domain-containing protein): enables, IDA PMID:18620543

calcium ion binding (molecular function, GO:0005509)
- CALX: enables, IDA PMID:18620543; enables, IDA PMID:23169663

calcium-dependent outer dynein arm binding (molecular function, GO:0120152)
- CALX: enables, IDA PMID:18620543

cytoskeletal motor regulator activity (molecular function, GO:0140659)
- CALX: enables, IDA PMID:23169663

dynein heavy chain binding (molecular function, GO:0045504)
- CALX: enables, IDA PMID:18620543

nucleotidyltransferase activity (molecular function, GO:0016779)
- Ci-ASAK (ATP sulfurylase/APS kinase): enables, ISS

protein binding (molecular function, GO:0005515)
- Ci-C/EBPalpha/gamma (BZIP domain-containing protein): enables, IPI with UniProtKB:F6WD51 PMID:23661758; enables, IPI with UniProtKB:F7ABQ1 PMID:23661758
- F6SWN3 (BZIP domain-containing protein): enables, IPI with UniProtKB:F6WD51 PMID:23661758; enables, IPI with UniProtKB:F6WQK5 PMID:23661758; enables, IPI with UniProtKB:F6Y6H6 PMID:23661758
- F6ZM55 (X-box-binding protein 1): enables, IPI with UniProtKB:F6WD51 PMID:23661758
- nf-e2 (BZIP domain-containing protein): enables, IPI with UniProtKB:F6WVZ0 PMID:23661758
- Ci-xBPb (X-box-binding protein 1): enables, IPI with UniProtKB:F7BMG3 PMID:23661758
- LOC778757 (BZIP domain-containing protein): enables, IPI with UniProtKB:F6TNN0 PMID:23661758
- LOC778980 (BZIP domain-containing protein): enables, IPI with UniProtKB:Q4H3U0 PMID:23661758
- F6Y6H6 (BZIP domain-containing protein): enables, IPI with UniProtKB:F6SWN3 PMID:23661758; enables, IPI with UniProtKB:Q4H3A1 PMID:23661758; enables, IPI with UniProtKB:Q4H3W1 PMID:23661758
- F6WQK5 (BZIP domain-containing protein): enables, IPI with UniProtKB:F6SWN3 PMID:23661758; enables, IPI with UniProtKB:F6WD51 PMID:23661758; enables, IPI with UniProtKB:Q4H3V8 PMID:23661758
- Ci-Jun (BZIP domain-containing protein): enables, IPI with UniProtKB:F6WD51 PMID:23661758; enables, IPI with UniProtKB:F6Y6H6 PMID:23661758
- atf3 (BZIP domain-containing protein): enables, IPI with UniProtKB:F6SWN3 PMID:23661758; enables, IPI with UniProtKB:F6WQK5 PMID:23661758; enables, IPI with UniProtKB:F6ZM55 PMID:23661758
- F7BMG3 (X-box-binding protein 1): enables, IPI with UniProtKB:F6YIV7 PMID:23661758; enables, IPI with UniProtKB:Q4H2M1 PMID:23661758
- Ci-ATF2/7 (BZIP domain-containing protein): enables, IPI with UniProtKB:F6WD51 PMID:23661758; enables, IPI with UniProtKB:F6Y6H6 PMID:23661758; enables, IPI with UniProtKB:Q4H3J9 PMID:23661758
- Ci-Fos (BZIP domain-containing protein): enables, IPI with UniProtKB:Q4H3W1 PMID:23661758
- Ci-ATF4/5 (BZIP domain-containing protein): enables, IPI with UniProtKB:F6WQK5 PMID:23661758
- xbpd (X-box-binding protein 1): enables, IPI with UniProtKB:F7BMG3 PMID:23661758

ribosome binding (molecular function, GO:0043022)
- SEC61G (Protein transport protein Sec61 subunit gamma): enables, ISS

sulfate adenylyltransferase (ATP) activity (molecular function, GO:0004781)
- Ci-ASAK: enables, ISS

transcription coactivator activity (molecular function, GO:0003713)
- ENY2 (Transcription and mRNA export factor ENY2): enables, ISS

voltage-gated proton channel activity (molecular function, GO:0030171)
- HVCN1 (Voltage-gated hydrogen channel 1): enables, ISS

cell chemotaxis (biological process, GO:0060326)
- CALX: acts upstream of or within, IMP PMID:23169663

cellular response to pH (biological process, GO:0071467)
- HVCN1: involved in, ISS

cellular response to zinc ion (biological process, GO:0071294)
- HVCN1: involved in, ISS

cytoplasmic translation (biological process, GO:0002181)
- RPS23 (Small ribosomal subunit protein uS12): involved in, ISS

positive regulation of DNA-templated transcription (biological process, GO:0045893)
- ENY2: involved in, ISS

proton transmembrane transport (biological process, GO:1902600)
- HVCN1: involved in, ISS

regulation of flagellated sperm motility (biological process, GO:1901317)
- CALX: acts upstream of or within, IMP PMID:23169663

9+2 motile cilium (cellular component, GO:0097729)
- CALX: located in, IDA PMID:18620543

SAGA complex (cellular component, GO:0000124)
- ENY2: part of, ISS

axoneme (cellular component, GO:0005930)
- CALX: located in, IDA PMID:18620543

chromosome (cellular component, GO:0005694)
- SSRP1 (FACT complex subunit SSRP1): located in, ISS

cytoplasm (cellular component, GO:0005737)
- RPS23: located in, ISS

cytosolic small ribosomal subunit (cellular component, GO:0022627)
- RPS23: part of, ISS

endoplasmic reticulum membrane (cellular component, GO:0005789)
- SEC61G: located in, ISS

extracellular matrix (cellular component, GO:0031012)
- Q5VH52 (Thrombospondin A): located in, IDA PMID:18285447

nucleus (cellular component, GO:0005634)
- SSRP1: located in, ISS

plasma membrane (cellular component, GO:0005886)
- HVCN1: located in, ISS

rough endoplasmic reticulum (cellular component, GO:0005791)
- RPS23: located in, ISS
